# Astrocyte, Nerve

Organism: Mus musculus
Source: CellMarker 2.0
Tissue: Nerve
Condition: normal

Marker genes (2):
- Aldh1l1 (aldehyde dehydrogenase 1 family, member L1): experiment (PMID 34586065)
- Gfap (glial fibrillary acidic protein): experiment (PMID 30736827)

Cell Ontology: CL:0000127
Papers: Differences in neurotropism and neurotoxicity among retrograde viral tracers. Molecular neurodegeneration 2019 (PMID 30736827) | Profiling sensory neuron microenvironment after peripheral and central axon injury reveals key pathways for neural repair. eLife 2021 (PMID 34586065)
